Organism: Canis lupus familiaris
Source: Gene Ontology annotations
Aspect: biological process
Evidence codes: IEA electronic annotation

Genes annotated directly (1):
- NOTCH1 (notch receptor 1): involved in, IEA

GO term: venous endothelial cell differentiation
The process in which a relatively unspecialized endothelial cell acquires specialized features of a venous endothelial cell, a thin flattened cell that lines the inside surfaces of veins.
Identifier: GO:0060843
Parent terms: is a blood vessel endothelial cell differentiation
